LINC01374
Homo sapiens, Enrichr library lncHUB lncRNA Co-Expression

Set type: genes whose expression correlates most with the named gene across public RNA-seq samples
Resource: https://amp.pharm.mssm.edu/lnchub/

Genes (100):
- ANKRD44 (ankyrin repeat domain 44)
- BIN2 (bridging integrator 2)
- BTK (Bruton tyrosine kinase)
- C6orf163 (chromosome 6 open reading frame 163)
- CCDC200 (coiled-coil domain containing 200)
- CD69 (CD69 molecule)
- CDK6 (cyclin dependent kinase 6)
- CEACAM21 (CEA cell adhesion molecule 21)
- CHST12 (carbohydrate sulfotransferase 12)
- CIITA (class II major histocompatibility complex transactivator)
- CIMAP1A (ciliary microtubule associated protein 1A)
- CLEC12A (C-type lectin domain family 12 member A)
- CLEC9A (C-type lectin domain containing 9A)
- CNTRL (centriolin)
- COL24A1 (collagen type XXIV alpha 1 chain)
- CRLF2 (cytokine receptor like factor 2)
- CYTH4 (cytohesin 4)
- DENND3 (DENN domain containing 3)
- DNTT (DNA nucleotidylexotransferase)
- DOCK2 (dedicator of cytokinesis 2)
- DOCK8 (dedicator of cytokinesis 8)
- DYNLT5 (dynein light chain Tctex-type family member 5)
- ETV6 (ETS variant transcription factor 6)
- FAM228B (family with sequence similarity 228 member B)
- FAM229A (family with sequence similarity 229 member A)
- FAM78A (family with sequence similarity 78 member A)
- FLT3 (fms related receptor tyrosine kinase 3)
- GAB3 (GRB2 associated binding protein 3)
- GABRR2 (gamma-aminobutyric acid type A receptor subunit rho2)
- GLIPR1 (GLI pathogenesis related 1)
- GPR174 (G protein-coupled receptor 174)
- HEMGN (hemogen)
- HSF5 (heat shock transcription factor 5)
- HTR1F (5-hydroxytryptamine receptor 1F)
- IKZF1 (IKAROS family zinc finger 1)
- IL3RA (interleukin 3 receptor subunit alpha)
- INPP5D (inositol polyphosphate-5-phosphatase D)
- IRGM (immunity related GTPase M)
- ITGA4 (integrin subunit alpha 4)
- KMT2A (lysine methyltransferase 2A)
- LAIR1 (leukocyte associated immunoglobulin like receptor 1)
- LAPTM5 (lysosomal protein transmembrane 5)
- LAT2 (linker for activation of T cells family member 2)
- LRRC28 (leucine rich repeat containing 28)
- LRRC37A (leucine rich repeat containing 37A)
- LST1 (leukocyte specific transcript 1)
- LY9 (lymphocyte antigen 9)
- MDM4 (MDM4 regulator of p53)
- MED13L (mediator complex subunit 13L)
- MYCBP2 (MYC binding protein 2)
- NCKAP1L (NCK associated protein 1 like)
- NFKBID (NFKB inhibitor delta)
- NLRC3 (NLR family CARD domain containing 3)
- NPIPB11 (nuclear pore complex interacting protein family member B11)
- NPIPB12 (nuclear pore complex interacting protein family member B12)
- NPIPB3 (nuclear pore complex interacting protein family member B3)
- NPIPB4 (nuclear pore complex interacting protein family member B4)
- NPIPB5 (nuclear pore complex interacting protein family member B5)
- NPIPB6 (nuclear pore complex interacting protein family member B6)
- NPIPB8 (nuclear pore complex interacting protein family member B8)
- NPIPB9 (nuclear pore complex interacting protein family member B9)
- OR13C3 (olfactory receptor family 13 subfamily C member 3)
- OR13C4 (olfactory receptor family 13 subfamily C member 4)
- OR13D1 (olfactory receptor family 13 subfamily D member 1)
- OR2AK2 (olfactory receptor family 2 subfamily AK member 2)
- OR2L2 (olfactory receptor family 2 subfamily L member 2)
- OR2L3 (olfactory receptor family 2 subfamily L member 3)
- OR2L5 (olfactory receptor family 2 subfamily L member 5)
- PAN3 (poly(A) specific ribonuclease subunit PAN3)
- PARVG (parvin gamma)
- PDE6C (phosphodiesterase 6C)
- PIK3CG (phosphatidylinositol-4,5-bisphosphate 3-kinase catalytic subunit gamma)
- PRKCB (protein kinase C beta)
- QTGAL (queuosine-tRNA galactosyltransferase)
- RAB37 (RAB37, member RAS oncogene family)
- RASGRP2 (RAS guanyl releasing protein 2)
- RCSD1 (RCSD domain containing 1)
- RNASEH2B (ribonuclease H2 subunit B)
- RUNX1 (RUNX family transcription factor 1)
- RUNX2 (RUNX family transcription factor 2)
- S100Z (S100 calcium binding protein Z)
- SATB1 (SATB homeobox 1)
- SELL (selectin L)
- SHISAL2A (shisa like 2A)
- SIPA1 (signal-induced proliferation-associated 1)
- SLFNL1 (schlafen like 1)
- STARD9 (StAR related lipid transfer domain containing 9)
- SUMO4 (small ubiquitin like modifier 4)
- TAS2R10 (taste 2 receptor member 10)
- TAS2R20 (taste 2 receptor member 20)
- TAS2R43 (taste 2 receptor member 43)
- TAS2R46 (taste 2 receptor member 46)
- TAS2R9 (taste 2 receptor member 9)
- TSSK3 (testis specific serine kinase 3)
- TTC24 (tetratricopeptide repeat domain 24)
- UBA7 (ubiquitin like modifier activating enzyme 7)
- UBASH3B (ubiquitin associated and SH3 domain containing B)
- WDFY2 (WD repeat and FYVE domain containing 2)
- YPEL1 (yippee like 1)
- ZEB2 (zinc finger E-box binding homeobox 2)
